Organism: Bos taurus
Source: Gene Ontology annotations
Aspect: molecular function
Evidence codes: IBA biological aspect of ancestor; IEA electronic annotation; ISS sequence or structural similarity

Genes annotated directly (5):
- NDUFS2: contributes to, ISS
- NDUFS3: enables, ISS
- NDUFA9: enables, IEA
- PYROXD1 (pyridine nucleotide-disulphide oxidoreductase domain 1): enables, ISS; IEA
- NDUFS7: contributes to, ISS

Genes annotated directly: contributes to, IBA (5):
ND4, NDUFV2, MT-ND1, ND1, NDUFS8

Further genes annotated to more specific terms (17):
A0AAA9SEY3, AIFM2, MT-ND5, ND2, ND3, ND4L, ND5, ND6, NDUFA10, NDUFA13, NDUFAB1, NDUFB7, NDUFS1, NDUFS4, NDUFV1, NQO1, RTN4IP1

GO term: NADH dehydrogenase activity
Catalysis of the reaction: NADH + H+ + acceptor = NAD+ + reduced acceptor.
Identifier: GO:0003954
Parent terms: is a oxidoreductase activity, acting on NAD(P)H
Child terms with annotated genes: NADH dehydrogenase (ubiquinone) activity (22); NADH dehydrogenase (quinone) (non-electrogenic) activity (3)
